MIRLET7G (Homo sapiens): relations recorded in curated interaction databases

MIRLET7G interacts with ADARB1 (BioGRID) [PMID 28431233]; APOBEC3B (BioGRID) [PMID 28431233]; AQR (BioGRID) [PMID 28431233]; ATF1 (BioGRID) [PMID 28431233]; ATXN2L (BioGRID) [PMID 28431233]; C1QBP (BioGRID) [PMID 28431233]; CCAR1 (BioGRID) [PMID 28431233]; CDC40 (BioGRID) [PMID 28431233]; CDC5L (BioGRID) [PMID 28431233]; CELF1 (BioGRID) [PMID 28431233]; CHERP (BioGRID) [PMID 28431233]; CPSF1 (BioGRID) [PMID 28431233]; CRTAP (BioGRID) [PMID 28431233]; CSTF3 (BioGRID) [PMID 28431233]; DARS1 (BioGRID) [PMID 28431233]; DDX1 (BioGRID) [PMID 28431233]; DDX21 (BioGRID) [PMID 28431233]; DDX23 (BioGRID) [PMID 28431233]; DDX3X (BioGRID) [PMID 28431233]; DDX3Y (BioGRID) [PMID 28431233]; DHX36 (BioGRID) [PMID 28431233]; DHX37 (BioGRID) [PMID 28431233]; EIF2AK2 (BioGRID) [PMID 28431233]; EPRS1 (BioGRID) [PMID 28431233]; ESRP1 (BioGRID) [PMID 28431233].
MIRLET7G interacts with FAM98A (BioGRID) [PMID 28431233]; FAM98B (BioGRID) [PMID 28431233]; FIP1L1 (BioGRID) [PMID 28431233]; FUS (BioGRID) [PMID 28431233]; G3BP2 (BioGRID) [PMID 28431233]; GRSF1 (BioGRID) [PMID 28431233]; HNRNPA0 (BioGRID) [PMID 28431233]; HNRNPA1 (BioGRID) [PMID 28431233]; HNRNPA2B1 (BioGRID) [PMID 28431233]; HNRNPA3 (BioGRID) [PMID 28431233]; HNRNPF (BioGRID) [PMID 28431233]; HNRNPH1 (BioGRID) [PMID 28431233]; HNRNPH2 (BioGRID) [PMID 28431233]; HNRNPH3 (BioGRID) [PMID 28431233]; HNRNPK (BioGRID) [PMID 28431233]; HNRNPL (BioGRID) [PMID 28431233]; HNRNPM (BioGRID) [PMID 28431233]; HNRNPR (BioGRID) [PMID 28431233]; IARS1 (BioGRID) [PMID 28431233]; IGF2BP1 (BioGRID) [PMID 28431233]; IGF2BP2 (BioGRID) [PMID 28431233]; IGF2BP3 (BioGRID) [PMID 28431233]; KARS1 (BioGRID) [PMID 28431233]; KNOP1 (BioGRID) [PMID 28431233]; LARP7 (BioGRID) [PMID 28431233].
MIRLET7G interacts with LARS1 (BioGRID) [PMID 28431233]; LIN28A (BioGRID) [PMID 28431233]; LIN28B (BioGRID) [PMID 28431233]; LRPPRC (BioGRID) [PMID 28431233]; MARS1 (BioGRID) [PMID 28431233]; MATR3 (BioGRID) [PMID 28431233]; MSI1 (BioGRID) [PMID 28431233]; MSI2 (BioGRID) [PMID 28431233]; MYEF2 (BioGRID) [PMID 28431233]; NOL6 (BioGRID) [PMID 28431233]; NONO (BioGRID) [PMID 28431233]; NUDT16L1 (BioGRID) [PMID 28431233]; NUDT21 (BioGRID) [PMID 28431233]; NUFIP2 (BioGRID) [PMID 28431233]; PAXBP1 (BioGRID) [PMID 28431233]; PDCD11 (BioGRID) [PMID 28431233]; PLOD1 (BioGRID) [PMID 28431233]; PLRG1 (BioGRID) [PMID 28431233]; PTBP1 (BioGRID) [PMID 28431233]; PTCD3 (BioGRID) [PMID 28431233]; PUF60 (BioGRID) [PMID 28431233]; PUM1 (BioGRID) [PMID 28431233]; PUM2 (BioGRID) [PMID 28431233]; PURA (BioGRID) [PMID 28431233]; PURB (BioGRID) [PMID 28431233].
MIRLET7G interacts with QARS1 (BioGRID) [PMID 28431233]; RARS1 (BioGRID) [PMID 28431233]; RBFOX2 (BioGRID) [PMID 28431233]; RBM10 (BioGRID) [PMID 28431233]; RBM12B (BioGRID) [PMID 28431233]; RBM14 (BioGRID) [PMID 28431233]; RBM14-RBM4 (BioGRID) [PMID 28431233]; RBM17 (BioGRID) [PMID 28431233]; RBM4 (BioGRID) [PMID 28431233]; RBM4B (BioGRID) [PMID 28431233]; RBM5 (BioGRID) [PMID 28431233]; RBM6 (BioGRID) [PMID 28431233]; RBMS1 (BioGRID) [PMID 28431233]; RTCA (BioGRID) [PMID 28431233]; RTCB (BioGRID) [PMID 28431233]; SF1 (BioGRID) [PMID 28431233]; SF3A1 (BioGRID) [PMID 28431233]; SF3A3 (BioGRID) [PMID 28431233]; SF3B1 (BioGRID) [PMID 28431233]; SF3B2 (BioGRID) [PMID 28431233]; SF3B3 (BioGRID) [PMID 28431233]; SF3B4 (BioGRID) [PMID 28431233]; SF3B5 (BioGRID) [PMID 28431233]; SFPQ (BioGRID) [PMID 28431233]; SPOUT1 (BioGRID) [PMID 28431233].
MIRLET7G interacts with STRBP (BioGRID) [PMID 28431233]; SUGP1 (BioGRID) [PMID 28431233]; SUGP2 (BioGRID) [PMID 28431233]; SYMPK (BioGRID) [PMID 28431233]; SYNCRIP (BioGRID) [PMID 28431233]; TAF15 (BioGRID) [PMID 28431233]; TRA2A (BioGRID) [PMID 28431233]; TRA2B (BioGRID) [PMID 28431233]; TUT4 (BioGRID) [PMID 28431233]; TUT7 (BioGRID) [PMID 28431233]; U2SURP (BioGRID) [PMID 28431233]; UPF1 (BioGRID) [PMID 28431233]; UTP20 (BioGRID) [PMID 28431233]; XAB2 (BioGRID) [PMID 28431233]; YBX1 (BioGRID) [PMID 28431233]; YBX2 (BioGRID) [PMID 28431233]; YBX3 (BioGRID) [PMID 28431233]; ZFR (BioGRID) [PMID 28431233].